Organism: Homo sapiens
Source: Gene Ontology annotations
Aspect: molecular function
Evidence codes: EXP inferred from experiment; IEA electronic annotation

Genes annotated directly (1):
- ALDH8A1: enables, EXP PMID:29703752; IEA

GO term: aminomuconate-semialdehyde dehydrogenase (NAD+) activity
Catalysis of the reaction: H2O + NAD+ + 2-aminomuconate semialdehyde = NADH + 2-amino-muconate.
Identifier: GO:0047102
Parent terms: is a aldehyde dehydrogenase (NAD+) activity
